# PMC3371315-NIHMS350140-supplement-13.xls-MCF7-T47D-SK-453 Up Common xls-Supplementary Table 6 Luminal Signature Genes Increased In All Four Cell Lines MCF7 T47D MB-453 SKBR3 With Knockdown Of FOXA1

Organism: Homo sapiens
Source: Enrichr library Rummagene signatures
Set type: gene sets mined from supplementary tables of open-access papers
Resource: https://rummagene.com/

Labelled up (517):
AASDHPPT, ABRAXAS2, ACYP2, ADAMTS4, ADAT1, ADI1, AEBP2, AGGF1, AGTPBP1, AHCYL2, AHI1, ALG1, ALG1L2, ALG9, AMFR, AMY1A, AMY1B, AMY1C, AMY2A, AMY2B, ANKEF1, ANKRA2, ANKRD46, ANXA1, ANXA8,
ANXA8L1, ARAP2, ARFIP1, ARHGAP18, ARHGAP8, ARHGEF15, ARL6IP5, ARL8B, ARMC8, ATF6, ATG2B, ATG7, ATMIN, ATN1, ATP11A, ATP6V0E1, ATP6V1H, AUH, AVL9, BAIAP2L2, BBS1, BMPR2, BRAF, BZW2, C8G,
CALCOCO1, CAPZA2, CARNMT1, CASC3, CATSPERB, CCDC18, CCDC28A, CCDC57, CCDC6, CCDC82, CCDC90B, CCL24, CD164, CD2AP, CD55, CD59, CDC23, CDC42, CDK6, CDKL3, CDKN1A, CDNF, CHURC1-FNTB, CLDN12, CLDN3,
CLK1, CLN5, CLN8, CLYBL, CMTM6, CNEP1R1, CNOT4, COPZ1, COQ8A, COX16, CPSF2, CRABP2, CREBRF, CREBZF, CREM, CRYZL1, CTAGE1, CTAGE15, CTAGE4, CTAGE6, CTAGE8, CTAGE9, CTNNB1, CTSB, CX3CR1,
CYB561D1, CYLD, CYP4B1, CZIB, DDIT4, DDX52, DHRS1, DHX57, DIAPH2, DIDO1, DISP2, DLX2, DMXL1, DNAAF8, DNAI7, DNAJC16, DNAJC19, DNER, DPY19L1, DPY19L4, DUSP3, DYRK2, DZANK1, EEF1AKMT3, EFCAB14,
ELF5, ELK3, EMC10, ENDOD1, ENOX2, ENPP4, ENPP5, ENTPD4, ENTPD7, EPHX2, ERMARD, ERMP1, ERO1A, ETF1, EVI5, FAM178B, FAM217B, FAM241A, FAM78A, FBXO28, FBXO32, FBXO36, FCER1G, FHIP2A, FITM2,
FMO4, FNDC3B, FNTA, FNTB, FRMD8, FRMD8P1, FSTL5, GAB1, GABARAPL2, GABPB2, GALNT3, GAN, GEMIN5, GLRX5, GM2A, GNRHR, GOLT1B, GPR107, GRAMD4, GRB2, GRIK5, GTF2B, GTF2IRD2, GTF2IRD2B, GXYLT1,
HAVCR2, HBP1, HCCS, HERC4, HEXIM1, HGSNAT, HIPK3, HSPB1, HSPBAP1, HUS1, IDS, IGIP, IL11, IL1RAP, IL20RB, ING4, IPPK, IQCK, IQGAP1, IRF8, ITGAV, ITGB1, JARID2, JMY, KDSR,
KIAA1671, KICS2, KIF1B, KLHDC10, KLHL24, KLHL7, LAMB3, LAMP1, LAMP2, LCE1B, LCE1C, LCE1E, LCMT1, LENG8, LEPR, LHFPL6, LMBRD2, LPIN1, LRPAP1, LRPPRC, LRRC23, LRRC37A, LRRC37A2, LRRC37A3, LRRC37B,
LRRC57, LSG1, LYG1, LYST, LZTFL1, MACROD2, MAGT1, MAN2A1, MAOB, MAP1LC3B, MAP1LC3B2, MAP2, MAPK14, MEAK7, MEMO1, MERTK, MFAP3, MFSD1, MFSD11, MIA2, MIGA1, MKRN1, MKRN4P, MOB1A, MOV10,
MPZL2, MPZL3, MRAS, MRPS6, MRS2, MT3, MTA3, MTMR6, MYCBP, MYH14, MYO1E, MYO6, N4BP2L2, NAA30, NALF2, NARS1, NEXN, NFIB, NHLRC3, NIPSNAP3A, NIPSNAP3B, NMRK1, NQO1, NUDT3, NUFIP2,
OCLN, OR1E1, OR1E3, ORC3, OSBPL2, OSCP1, OSER1, OSTM1, OTUD1, OTUD4, OVOL1, PAFAH1B2, PAFAH2, PARD6B, PARS2, PATJ, PBLD, PCDH1, PCMTD1, PCMTD2, PDXK, PEX12, PHF10, PHF6, PHIP,
PHLDB2, PIBF1, PIGG, PIGZ, PLD1, PLEKHA1, PLEKHB2, PLK3, PLPP1, PLPP3, PLPP6, PLXDC2, POLR1F, PPAT, PPL, PPP1R13L, PPP1R37, PPP1R3E, PPP2R3B, PPP3CA, PREPL, PRKCH, PRRG1, PSKH1, PSORS1C2,
PTGR2, PTMS, PTPN1, PTPRJ, PUM1, QDPR, QKI, QTMAN, RAB11FIP1, RAB15, RAB40A, RAB40AL, RAB40B, RABL2A, RABL2B, RABL3, RAC1, RAP1B, RAP1BL, RAP2C, RASSF3, RBM26, RBM47, RCBTB2, REPS2,
REXO2, RFK, RHBDD1, RHOU, RMND5A, RNF121, RNF141, RNF145, RNF187, RNF214, RNMT, ROCK1, RPGRIP1L, RPIA, RPS27L, RRAGA, RRAS, RSAD1, RSL1D1, RSPH3, RSRP1, RUBCN, S100A11, S100A9, SAMD4A,
SAP18, SARDH, SCFD2, SDCBP, SDR39U1, SECISBP2, SELENOT, SERINC5, SETD7, SGPL1, SH3D19, SKIC3, SLC1A5, SLC20A2, SLC35A2, SLC41A2, SLC41A3, SLC48A1, SLC49A4, SLC66A3, SLC6A13, SLK, SLPI, SMAD1, SNRK,
SNRPB2, SPTY2D1, STAU2, STEAP3, STX3, SUGT1, SUPT4H1, SYPL1, SYTL2, TAB2, TBC1D14, TBC1D15, TBC1D20, TBC1D22A, TBC1D5, TBC1D9, TBCEL, TBX19, TCEANC, TCTA, TECPR2, TF, THAP2, THRSP, TINCR,
TMBIM6, TMCO1, TMEM106B, TMEM117, TMEM230, TMEM242, TMEM245, TMEM254, TMEM38A, TMEM70, TMEM80, TMEM86A, TMX4, TNFRSF10A, TNFRSF10B, TNFRSF10C, TNFRSF10D, TNFRSF1A, TOM1L1, TOMM20L, TOR1AIP1, TOR2A, TP53INP1, TPD52L3, TPK1,
TRA2A, TRAF6, TRIM2, TRIM23, TRIM35, TRIQK, TRMT10A, TRMT13, TRMT1L, TSEN2, TSGA10, TSLIG3A, TSN, TTC19, TUBA4A, UBQLN2, UBR3, UHMK1, USF3, USP30, USP31, USPL1, UTP23, UTP25, VAPA,
VAPB, VAV3, VCPIP1, VPS26C, WASF1, WDFY1, WDR19, WFDC10A, WFDC10B, WHAMM, YME1L1, YPEL5, YRDC, ZBTB1, ZBTB20, ZBTB41, ZBTB47, ZBTB5, ZCWPW1, ZDHHC20, ZDHHC24, ZFAND6, ZHX1, ZNF117, ZNF12,
ZNF185, ZNF251, ZNF268, ZNF484, ZNF490, ZNF518B, ZNF595, ZNF597, ZNF607, ZNF708, ZNF716, ZNF718, ZNF726, ZNF728, ZNF732, ZNF90, ZZZ3

Study: PMC3371315
